cellular response to non-ionic osmotic stress
Bos taurus, Gene Ontology annotations

Any process that results in a change in state or activity of a cell (in terms of movement, secretion, enzyme production, gene expression, etc.) as a result of a stimulus indicating an increase or decrease in the concentration of non-ionic solutes (e.g. mannitol, sorbitol) in the environment.

Identifier: GO:0071471
Parent terms: is a response to non-ionic osmotic stress; is a cellular response to osmotic stress
Aspect: biological process
Evidence codes: IEA electronic annotation

Genes annotated directly (1):
- PTGS2 (prostaglandin-endoperoxide synthase 2): involved in, IEA
